negative regulation of establishment of protein localization
Caenorhabditis elegans, Gene Ontology annotations

Any process that stops, prevents or reduces the frequency, rate or extent of establishment of protein localization.

Identifier: GO:1904950
Synonyms: down regulation of establishment of protein localisation; down regulation of establishment of protein localization; down regulation of protein positioning; down regulation of protein recruitment; down-regulation of establishment of protein localisation; down-regulation of establishment of protein localization
Parent terms: is a negative regulation of biological process; is a regulation of establishment of protein localization
Regulates: negatively regulates establishment of protein localization
Child terms with annotated genes: negative regulation of protein transport (7)
Aspect: biological process
Evidence codes: IMP mutant phenotype

Genes annotated directly (1):
- rme-1 (Dynamin-type G domain-containing protein): involved in, IMP (has input cnt-1) PMID:22869721

Further genes annotated to more specific terms (7):
- aak-2 (5'-AMP-activated protein kinase catalytic subunit alpha-2)
- pag-3 (Zinc finger protein GFI1 homolog pag-3)
- ath-1 (palmitoyl-protein hydrolase)
- ftt-2 (14-3-3 domain-containing protein;14-3-3-like protein 2)
- wts-1 (Serine/threonine-protein kinase WARTS homolog)
- zmp-2 (Matrix metalloproteinase-B)
- npr-1 (Neuropeptide receptor npr-1)
